# ICD10:Q74

Organism: Homo sapiens
Source: DISEASES (Jensen lab), knowledge channel; confidence from 1 to 5

Genes annotated directly: confidence 5, MedlinePlus (7):
- FBN2 (fibrillin 2)
- MYBPC1 (myosin binding protein C1)
- MYH3 (myosin heavy chain 3)
- RUNX2 (RUNX family transcription factor 2)
- TNNI2 (troponin I2, fast skeletal type)
- TNNT3 (troponin T3, fast skeletal type)
- TPM2 (tropomyosin 2)
